Transcription factor: MIXL1 (Mix paired-like homeobox)
Species: Homo sapiens
Database: TransmiR v3, ChIP-seq

Level 1: binding at a predicted promoter (14):
- hsa-mir-4793
- hsa-mir-5093
- hsa-mir-486-1
- hsa-mir-153-1
- hsa-mir-320b-2
- hsa-mir-885
- hsa-mir-626
- hsa-mir-7-3
- hsa-mir-4696
- hsa-mir-12136
- hsa-mir-4640
- hsa-mir-6859-2
- hsa-mir-422a
- hsa-mir-7161

Level 2: binding at a promoter supported by high-throughput data (13):
hsa-mir-583, hsa-mir-1253, hsa-mir-4727, hsa-mir-6802, hsa-mir-4485, hsa-mir-6804, hsa-mir-499a, hsa-mir-3115, hsa-mir-3680-1, hsa-mir-6803, hsa-mir-6766, hsa-mir-6516, hsa-mir-21
